Organism: Homo sapiens
Source: Harmonizome dataset GO Biological Process Annotations 2023
Set type: biological process
Association: gene-biological process associations from curated gene annotations
Measurement: association by literature curation

Genes (17):
AIF1, AIF1L, ARF6, ARFIP2, CARMIL1, CCL21, CCR7, CORO1B, CSF1R, CYFIP1, INPP5K, LIMA1, PIP5K1A, PLEK, PLEKHA1, RAC1, TPM1

Gene list: ruffle organization
A process that is carried out at the cellular level which results in the assembly, arrangement of constituent parts, or disassembly of a ruffle, a projection at the leading edge of a crawling cell. (Gene Ontology, GO_0031529)
Link: http://amigo.geneontology.org/amigo/term/GO_0031529
